# Qk (quaking, KH domain containing RNA binding)

Organism: Mus musculus
Source: ChIP-Atlas target genes
Method: ChIP-seq peaks within 1 kb of the transcription start site, averaged over public experiments; at most 1,000 genes are listed

Genes ranked by mean peak score (1000):
Kmt2a, Rpl32, Taf6, Cnpy4, Riok2, Tbck, Aimp1, Arrdc4, Ostc, Trim41, Neurl4, 2810408A11Rik, Hjurp, A730008H23Rik, Mfn2, Gar1, Pole3, 4933430I17Rik, Hps5, Gtf2h1, Calm3, Lrp6, Eif1ad, Banf1, Ap1g1,
Hemk2, Sap30bp, Recql5, Psme3, Wasf1, Cdc40, Slc35b1, Wwox, Ube3c, Ska2, Prr11, Ndufb5, Mrpl47, Xab2, Pet100, Supt7l, Slc4a1ap, Thg1l, Wdr75, Coq7, Rexo4, Eif2ak3, Txnl4b, Ilf3, Dhx38,
Srpra, Foxred1, Ubald2, Rnf130, Rad51ap1, Ferry3, Plaa, Parp6, Sh2b1, Nudt15, Ubr4, Lsm2, Dolpp1, Urgcp, Mapkapk5, Tsc1, Prdm15, Pip4p1, Nol12, Atf4, Nudcd3, Trmo, Tbccd1, Dnajb11, Fntb,
Cltc, Rnaseh2b, Phf5a, Aco2, Ficd, Cenpu, Rps19, Zgrf1, Larp7, Zfp408, Endov, Cops7a, Zswim9, Prpsap1, Lig1, P4hb, Lrr1, Cdca7, Borcs7, Ufm1, Ccni, Agfg2, 2010109A12Rik, Rplp2, Dynlt2a2,
Dynlt2a3, Fdxacb1, Ect2, Cfap68, Lsg1, Ubap2, Timm13, Amdhd2, Vti1b, Zfp511, Tubgcp2, M6pr, Ube2f, Rbm25, Ndufb7, Cnot1, Smg7, Zmym6, Spring1, Rnft2, Hspe1, Hspd1, Zc3h3, Prkci, Rps23,
Vps51, Ube2i, Ermardl2, Ndufb3, Hycc2, Otud6b, Tcf3, Snrpe, Zfp523, Taf9, Rad17, Colgalt1, Ak6, Rcbtb1, Nip7, Cog8, Ddx59, Specc1l, Chmp7, Csnk1g2, Cd2bp2, Abcf2, Rps14, Ttc13, Pyroxd1,
Arv1, Slc38a12, Ssu72, Ralgapb, Pes1, Nat9, Yeats4, Dhx8, Tomt, Lamtor1, Aspscr1, Tdrkh, Pin1, Zfp335, Lrrc57, Ipo13, Haus2, Fbxw7, Hmbs, Xpnpep3, Tcte3, St13, Ermardl1, Tti1, Setmar,
Rprd1b, Tufm, Rpa2, Rer1, Oxnad1, Morn1, Dph3, Tyw5, Maip1, Zfp142, Tedc1, Bcs1l, Yju2, Eif3f, Dtwd2, Sptlc2, Mospd3, C87436, Dpp9, Ddx49, Cope, Rps26, Usp19, Letmd1, Eif3d,
Eif2s1, Atp6v1d, Uvrag, Mrpl54, Mmachc, Ccdc163, Brd7, Smarcad1, Prrg2, Nosip, Atg101, Kdm3a, Tmtc3, Nup133, Med16, Cep290, Ccnt2, Rnf5, Cdc34, Cactin, Zwilch, Rpl4, Mrto4, Emc1, Dync1i2,
Rad51, Mfsd1, Pigm, Arhgap11a, Wdr41, Tubg1, Retreg3, Oser1, Oard1, Nfya, Gosr2, Trappc9, Med11, Gtf3c2, Frg2f1, Foxj3, Dars2, Stk32c, Lrrc27, Zfp868, Hint3, Atad2, Zc3h18, Rpn2, Mroh8,
Mcm7, Ap4m1, Harbi1, Cmss1, Atg13, Nudt2, Kif24, Uba5, Rpl27, Mvk, Mmab, Katnb1, Acad11, Septin2, Kifap3, Hdlbp, Snx11, Ercc1, Cic, Ubac2, Sart3, Iscu, Calm2, Usp1, Kpnb1,
Poc5, Kctd9, Cdca2, Wdr46, Trrap, Taf8, Pfdn6, Mrpl11, Snrnp70, Rnf7, Nol7, BC003965, Atg2a, Rps6ka5, Wwp2, Rspry1, Psme3ip1, Psmd3, Yju2b, Nudt5, Cdc123, Map3k7, Krr1, Scamp3, Faf1,
Cyp51, Ankrd13c, Prkcsh, Odad3, Tom1l2, Nup85, Drc3, Bsdc1, Hmgcs1, Bmal1, Mis12, Derl2, Armh3, Alkbh3, Vps52, Rps18, Ube2c, Swi5, Rfc4, Pccb, Golga2, Eftud2, Dnaaf19, Dgat1, Ddx39a,
Polr3f, Get4, Dzank1, Tpr, Whr1, Odr4, N4bp2l2, Ints3, Far1, Dxo, Ccnt1, Snapin, Phkb, Itfg1, Ccng2, Ascc1, Anapc16, Ubxn8, Lamp1, Dad1, Chmp4b, Abhd4, Rpl21, Pierce2, Ccpg1,
Senp1, Pfkm, Zfp513, Sgta, Phb2, Emg1, Tmem260, Vapb, Srm, Rab8a, Cdk11b, Ythdf2, Sugp2, Slbp, Armc6, Acin1, 1700123O20Rik, Rragc, Gpank1, Csnk2b, Tm9sf4, Ndufs1, Eef1b2, Sumo3, Eif4b,
Cstf3, Srp54c, Srp54b, Zfp119a, Tmem138, Prdm4, Pias4, Cyb561a3, Casp2, Napepld, Hif1an, Chmp6, Ndufv1, Phrf1, Ddx41, Cep63, Anapc13, Rap2a, Rab5b, Tpp2, Trmt10a, Mttp, Man1b1, Kif20a, Cdiptos,
Cdipt, Brd8, Zzz3, Prkacb, Ifrd2, Telo2, Cep41, Bag6, Ankrd54, Dnaaf10, Tubd1, Snx12, Rps6kb1, Rnf14, Pno1, Hadhb, Hadha, Crcp, Chmp5, Bag1, Arid4a, 2410002F23Rik, Nup214, Ints10, Cox7a2,
Chordc1, Ubxn1, Pop7, Cdk8, Unk, Ube2d2a, Tsga10, Smc2, Septin11, Gss, Cln3, Armc5, Zfp696, Snapc2, Rnps1, Gm33989, Mon2, Akap7, Ubc, Tomm70a, Srsf1, Rpl34-ps1, Rpl34, Rpl22, Nras,
Haus6, Ermard, Agpat5, Smu1, Pelp1, Mbd1, Zbed4, Cdk4, Nudt8, Nol6, Supv3l1, Selenok, Polr3b, Gmeb2, Gga1, Atp5mc1, Ndufab1, Cox5b, Usf1, Rbm6, Fnbp4, Tstd2, Ncbp1, Gpn3, Gorab,
Gle1, Fam216a, Pak1ip1, Nup107, Khsrp, Clpb, Vdac2, Lztr1, Iba57, Tmem222, Sspn, Snupn, Eprs1, Setd3, H2az2, Ccnk, Flad1, Ap5s1, Zfp113, Trmt5, Slc38a6, Ssrp1, Rpsa, Rad1, Lrpprc,
Kdm8, Brix1, Vps33a, Psph, Pole4, Dapk3, Cct6a, Asf1b, Armc1, Dync2i2, Scamp2, Rprd2, Anks3, Dnaaf8, Slc35b2, Pim3, Pih1d2, Nkapd1, Mcoln1, Jrk, Cuta, Atxn7l2, Atp9b, Sfswap, Map4,
Rita1, Etf1, Ddx54, Zfp959, Pcbp2, Nrde2, Mxd1, Srp54a, Rps5, Zfp317, Timm22, Nsfl1c, Nolc1, Gmcl1, Washc2, Psmb5, Usp8, Ubb, Snrpc, Kctd20, Fdft1, Dcaf11, Cct5, C2cd5, Atpsckmt,
Topors, Tzmp1, Ppat, Paics, Elp5, Ctdnep1, Brpf1, Ric8b, Dnajc10, Ttll5, Thumpd3, Med6, Erg28, Ccdc9, Tpgs1, Tarbp2, Smg9, Pan2, Nubp1, Cox20, Zfp628, Tbrg4, Rab33b, Psmd1, Mphosph8,
Cbll1, Zfp963, Zfand2a, Paip2b, Khdrbs1, Coa7, Trappc2b, Tbcb, Polr2i, Hlcs, Hinfp, Arl6, Zswim8, Zfp661, Ski, Pank3, Mrps5, Chd1l, Aldh4a1, Setd1a, Rbbp5, Pet117, Kat14, Dnajc16, Tmem161b,
Mrpl45, Ift140, Cramp1, Cops8, Srr, Smg6, Ppip5k2, Kifc1, Gipc1, Gin1, Ddx50, Cstf2t, Snd1, Rtf2, Crnkl1, Cln5, Cfap61, Aars2, Ube2q1, Naa38, Kat5, Cyb5d1, Slc6a9, Klhl18, Kif9,
Cstf1, Aurka, Mcrs1, Gan, Sp1, Nfx1, Gtf2h4, Tmem205, Smg5, Ptges2, Mrpl27, Eme1, Ctnnbl1, Ckap5, Ccdc159, Tfpt, Rab1a, Prpf31, Pcx, Kptn, Insig2, Actl6a, Ubp1, Tada3, Ptpn2,
Paf1, Med29, Ctdp1, Arpc4, Trak2, Tnrc6a, Rrn3, Rfxank, Ints7, Mef2bl, Dtl, Btbd8, Borcs8, Rpl9, Mettl25, Lias, Dmxl2, Cirbp, Ccdc59, Dnai4, Slc25a19, Ppih, Phf12, Mier1, Lman2,
Coa8, Bag5, Tnpo3, Tdg, Slc35e1, Rwdd2b, Ndc80, Dohh, Csnk2a1, Atp5mg, A430005L14Rik, Tspan4, Rsbn1, Ptdss1, Polr2l, Ncln, Mterf3, Mgst3, Fis1, Unc50, Tmem167b, Kbtbd2, Gorasp2, Ggct, Ddost,
Coa5, Chrac1, Snx5, Mgme1, Got1, Elp6, Eloc, Cops4, Ccdc124, Zranb2, Usp38, Tmem258, Slc9d1, Tars1, Setx, Nol8, Fen1, Dcun1d2, Cenpp, Bax, Virma, Tnpo2, Sec61b, Ptrhd1, Mtrr,
Fyco1, Fastkd3, Cenpo, Alg2, Nudt9, Spg7, Ppp1r37, Elp1, Dgat2, Abitram, Yipf5, Prr3, Gnl1, Zfand6, Rwdd1, Psmd8, Exosc6, Atg4c, Tmem237, Sumo2, Pars2, Trappc8, Max, Hspa9, Dimt1,
Trmt2a, Rnh1, Ranbp1, Mob3a, Lrif1, Lrch4, Izumo4, Gins1, Dhx33, Ubqln1, Ttc32, Spsb3, Psmb2, Pramel12, Nubp2, Ncstn, Ncoa5, Mocs3, Mob4, Kpna3, Ikbip, Dpm1, Copa, Cdca8, Apaf1,
Agbl3, Airim, Zfp24, Ttc41, Tbc1d2, Naa40, Mrps28, Isy1, Hsp90b1, Cluh, Clcn7, Ythdf1, Wdr53, Sdhb, Ing4, Fbxo45, Yipf2, Timm29, Supt16, Scamp4, Myh14, Mthfr, Mrps33, Gabpb2, Cog2,
Clcn6, Baz1b, Adat3, Zfp869, Kifc5b, Hcfc2, Dele1, Dctn4, Cspp1, Cops5, Ccdc88a, Cbfa2t2, Bzw1, Ado, Zbtb40, Tmx2, Sec31a, Pex2, Med19, Htra2, Gps2, Arhgap12, Smarcd1, Mthfd1, Mrpl58,
Mfsd8, Kxd1, Itfg2, Exosc5, Cpeb4, Bckdha, Sf3b2, Scnm1, Lysmd1, Kif1c, Inca1, Flywch1, Cherp, Wbp1l, Tbc1d17, Sys1, Nup93, B3glct, Akt1s1, Vta1, Gtf2a1, Fxr2, Fdxr, Zfp809, Snrnp200,
Seh1l, Atg5, 1810024B03Rik, Txnl1, Snx32, Sec11c, Mtf2, Msra, Med18, Hnrnpc, Atxn3, Zfp623, Ube2b, Pemt, Nudcd1, Ints4, Eny2, Cnot3, 1110038F14Rik, Xpo5, Traf7, Polh, Pgap2, Nup98, Nat10,
Mynn, Lsm4, Bmp2k, Atp6v0c, Vps29, Tada2a, Rbm12, Rbl1, Rad9b, Ndufs7, Ddx39b, Dcp1a, Cpne1, Wdfy2, Timm9, Szrd1, Gpatch8, Camsap1, 2700049A03Rik, Tmem106b, Ten1, Nup205, Kansl3, Cog3, Cipc,
Cfap298, Aurkaip1, Acox1, Ylpm1, Wdr81, Utp15, Napg, Hsp90aa1, Cwf19l1, Cnot10, Ap3m2, Ankra2, Upf2, Rbm5, Fbxo5, Etfrf1, Cpsf1, Cep162, Dnai7, Atg16l1, Anapc11, Alyref, Uvssa, Phpt1, Mapkap1,
Fam168a, Cep85, Ss18l2, Serf2, Rbpj, Prkaca, Myl12a, Tef, Pex7, Higd1a, Cdk5rap2, AW549877, Adss, Pgap3, Tbc1d14, Mief1, Mettl8, Dcaf17, Cmtr1, Ccdc28a, Axin2, Srfbp1, Shc1, Scyl3, Ran,
Rmp64, Mff, Hmgxb4, Cks1b, Tmem129, Tacc3, Psap, Prepl, G3bp2, Camkmt, Alg14, Xpot, Larp4, Eif4g1, Cfap20, Cdc45, Atr, 1700065D16Rik, Zfp146, Usp20, Rnf115, Polr3c, Capn10, BC005624, Tom1,
Tmem183a, Pcbp1, Nagk, Fbxo33, Fam227b, Dtwd1, Usp5, Tcp1, Narf, Mrpl18, Mmut, Map4k1, Fut10, Eif3k, Dcaf1, Cenpq, Cdca3, Anapc15, Serpini1, Pdcd10, Nup50, Dnpep, Srebf1, Afg2a, Smarca4
